SH3BP4 (Homo sapiens): relations recorded in MSigDB transcription factor motif sets

SH3BP4 has its expression controlled by ETS2; GTF3A; NR3C1; ZBTB14.